Regulator: BARD1 (BRCA1 associated RING domain 1)
Organism: Homo sapiens
Source: RegNetwork

Targets (26):
BARD1, BCL3, BRCA1, BRD7, CSTF1, ELP1, ESR1, EWSR1, FEZ1, GIT1, HAP1, ING5, KAT5, KAT7, MDC1, MSH2, PIAS4, POLR2A, POU2F1, PTN, RBBP8, SETDB1, TCERG1, TP53, XRCC6,
ZHX1
